Organism: Dictyostelium discoideum
Source: Gene Ontology annotations
Aspect: molecular function
Evidence codes: IBA biological aspect of ancestor; IEA electronic annotation; ISS sequence or structural similarity

Genes annotated directly (2):
- argS1: enables, IEA; ISS; IBA
- argS2: enables, IEA; IBA

GO term: arginine-tRNA ligase activity
Catalysis of the reaction: ATP + L-arginine + tRNA(Arg) = AMP + diphosphate + L-arginyl-tRNA(Arg).
Identifier: GO:0004814
Synonyms: arginyl-tRNA synthetase activity
Parent terms: is a aminoacyl-tRNA ligase activity
